Set: PMC5731705-pone.0189664.s004.xlsx-DN Vs Null-GO 0044702
Species: Homo sapiens
Database: Enrichr library Rummagene signatures
Study: PMC5731705
Set type: gene sets mined from supplementary tables of open-access papers
Resource: https://rummagene.com/

Labelled down (89):
- DUSP1 (dual specificity phosphatase 1)
- SOCS3 (suppressor of cytokine signaling 3)
- TNFAIP6 (TNF alpha induced protein 6)
- WNT2 (Wnt family member 2)
- OXTR (oxytocin receptor)
- STRA6 (signaling receptor and transporter of retinol STRA6)
- EREG (epiregulin)
- ASF1B (anti-silencing function 1B histone chaperone)
- PTN (pleiotrophin)
- ICAM1 (intercellular adhesion molecule 1)
- PDE5A (phosphodiesterase 5A)
- HOXA11 (homeobox A11)
- INHBA (inhibin subunit beta A)
- RRM1 (ribonucleotide reductase catalytic subunit M1)
- CITED2 (Cbp/p300 interacting transactivator with ED-rich tail 2)
- E2F8 (E2F transcription factor 8)
- CCND1 (cyclin D1)
- STC2 (stanniocalcin 2)
- LRP6 (LDL receptor related protein 6)
- MCM8 (minichromosome maintenance 8 homologous recombination repair factor)
- PRLR (prolactin receptor)
- AKR1B1 (aldo-keto reductase family 1 member B)
- ADAMTS1 (ADAM metallopeptidase with thrombospondin type 1 motif 1)
- DHCR24 (24-dehydrocholesterol reductase)
- NUDT1 (nudix hydrolase 1)
- SEMA3A (semaphorin 3A)
- PPAT (phosphoribosyl pyrophosphate amidotransferase)
- ACE (angiotensin I converting enzyme)
- IGF2R (insulin like growth factor 2 receptor)
- IFT81 (intraflagellar transport 81)
- LGR4 (leucine rich repeat containing G protein-coupled receptor 4)
- GLI2 (GLI family zinc finger 2)
- CYP26B1 (cytochrome P450 family 26 subfamily B member 1)
- SMC1A (structural maintenance of chromosomes 1A)
- IGFBP7 (insulin like growth factor binding protein 7)
- TBX3 (T-box transcription factor 3)
- TYRO3 (TYRO3 protein tyrosine kinase)
- WNT5A (Wnt family member 5A)
- E2F1 (E2F transcription factor 1)
- NASP (nuclear autoantigenic sperm protein)
- FANCG (FA complementation group G)
- PTGDS (prostaglandin D2 synthase)
- RBPJ (recombination signal binding protein for immunoglobulin kappa J region)
- TIPARP (TCDD inducible poly(ADP-ribose) polymerase)
- BPTF (bromodomain PHD finger transcription factor)
- KRT19 (keratin 19)
- CCNYL3 (cyclin Y like 3 (pseudogene))
- TGFB1 (transforming growth factor beta 1)
- OSR1 (odd-skipped related transcription factor 1)
- KDM5B (lysine demethylase 5B)
- SULF1 (sulfatase 1)
- MFGE8 (milk fat globule EGF and factor V/VIII domain containing)
- CCL2 (C-C motif chemokine ligand 2)
- ETV5 (ETS variant transcription factor 5)
- CDK2 (cyclin dependent kinase 2)
- DDR1 (discoidin domain receptor tyrosine kinase 1)
- CCNYL1 (cyclin Y like 1)
- LHX9 (LIM homeobox 9)
- RAD51 (RAD51 recombinase)
- PTGS2 (prostaglandin-endoperoxide synthase 2)
- SFRP1 (secreted frizzled related protein 1)
- ZMIZ1 (zinc finger MIZ-type containing 1)
- EGR1 (early growth response 1)
- CDKN1B (cyclin dependent kinase inhibitor 1B)
- FMN2 (formin 2)
- IL1B (interleukin 1 beta)
- SFRP2 (secreted frizzled related protein 2)
- EPAS1 (endothelial PAS domain protein 1)
- RPS6KA2 (ribosomal protein S6 kinase A2)
- MSH2 (mutS homolog 2)
- JUNB (JunB proto-oncogene, AP-1 transcription factor subunit)
- CCNYL2 (cyclin Y like 2 (pseudogene))
- EMP2 (epithelial membrane protein 2)
- RSPO3 (R-spondin 3)
- NR2F2 (nuclear receptor subfamily 2 group F member 2)
- HS6ST1 (heparan sulfate 6-O-sulfotransferase 1)
- PARK7 (Parkinsonism associated deglycase)
- DSN1 (DSN1 component of MIS12 kinetochore complex)
- HSPA2 (heat shock protein family A (Hsp70) member 2)
- EXO1 (exonuclease 1)
- HAS2 (hyaluronan synthase 2)
- PCNA (proliferating cell nuclear antigen)
- RUVBL1 (RuvB like AAA ATPase 1)
- TRIP13 (thyroid hormone receptor interactor 13)
- RPL39L (ribosomal protein L39 like)
- TXNRD3 (thioredoxin reductase 3)
- SIX4 (SIX homeobox 4)
- PTPRN (protein tyrosine phosphatase receptor type N)
- ADAM15 (ADAM metallopeptidase domain 15)
